Organism: Bos taurus
Source: Gene Ontology annotations
Aspect: biological process
Evidence codes: IEA electronic annotation; ISS sequence or structural similarity

Genes annotated directly (2):
- RAC1 (Rac family small GTPase 1): involved in, IEA
- ZP3 (zona pellucida glycoprotein 3): involved in, ISS

GO term: positive regulation of ovarian follicle development
Any process that activates or increases the frequency, rate or extent of ovarian follicle development.
Identifier: GO:2000386
Parent terms: is a positive regulation of developmental process; is a regulation of ovarian follicle development
Regulates: positively regulates ovarian follicle development
